Phenotype: Clonus
Species: Homo sapiens
Database: Human Phenotype Ontology gene annotations
Description: A series of rhythmic and involuntary muscle contractions (at a frequency of about 5 to 7 Hz) that occur in response to an abruptly applied and sustained stretch.
Identifier: HP:0002169
Synonyms: Involuntary rhythmic muscular contractions and relaxations
Parent terms: is a Hyperreflexia; is a Involuntary movements
Child terms with annotated genes: Ankle clonus (64); Knee clonus (9)

Genes with this phenotype in their diseases (98):
- MSL2 (MSL complex subunit 2): Karayol-Borroto-Haghshenas neurodevelopmental syndrome (OMIM:620985, 1/1)
- LMNB1 (lamin B1): Adult-onset autosomal dominant leukodystrophy (ORPHA:99027, occasional)
- KCNQ2 (potassium voltage-gated channel subfamily Q member 2): Self-limited neonatal epilepsy (ORPHA:1949, frequent)
- EMILIN1 (elastin microfibril interfacer 1): neuronopathy, distal hereditary motor, autosomal dominant 10 (OMIM:620080, 2/4)
- POMT1 (protein O-mannosyltransferase 1): Congenital muscular dystrophy with cerebellar involvement (ORPHA:370959, occasional)
- NFU1 (NFU1 iron-sulfur cluster scaffold): hereditary spastic paraplegia 93 (OMIM:620938, 1/1)
- PET100 (PET100 cytochrome c oxidase chaperone): mitochondrial complex IV deficiency, nuclear type 12 (OMIM:619055, 1/10)
- SIGMAR1 (sigma receptor chaperone 1): Juvenile amyotrophic lateral sclerosis (ORPHA:300605, occasional)
- EBF3 (EBF transcription factor 3): Distal deletion 10q syndrome (ORPHA:96148, occasional)
- GTF3C3 (general transcription factor IIIC subunit 3): neurodevelopmental disorder with dysmorphic facies, brain anomalies, and seizures (OMIM:621201, 4/4)
- ALS2 (alsin Rho guanine nucleotide exchange factor ALS2): Juvenile amyotrophic lateral sclerosis (ORPHA:300605, occasional); amyotrophic lateral sclerosis type 2, juvenile (OMIM:205100, 1/3)
- HTRA2 (HtrA serine peptidase 2): 3-methylglutaconic aciduria type 8 (OMIM:617248, 1/5)
- ASNS (asparagine synthetase (glutamine-hydrolyzing)): congenital microcephaly - severe encephalopathy - progressive cerebral atrophy syndrome (OMIM:615574, 1/2)
- FUS (FUS DNA/RNA binding protein): Juvenile amyotrophic lateral sclerosis (ORPHA:300605, occasional)
- DNM1 (dynamin 1): developmental and epileptic encephalopathy, 31B (OMIM:620352, 1/1)
- PEX16 (peroxisomal biogenesis factor 16): peroxisome biogenesis disorder 8B (OMIM:614877, 1/4)
- SPTLC2 (serine palmitoyltransferase long chain base subunit 2): Juvenile amyotrophic lateral sclerosis (ORPHA:300605, occasional)
- KCNT1 (potassium sodium-activated channel subfamily T member 1): developmental and epileptic encephalopathy, 14 (OMIM:614959)
- DTYMK (deoxythymidylate kinase): neurodegeneration, childhood-onset, with progressive microcephaly (OMIM:619847, 1/2)
- TANGO2 (transport and golgi organization 2 homolog): Recurrent metabolic encephalomyopathic crises-rhabdomyolysis-cardiac arrhythmia-intellectual disability syndrome (ORPHA:480864, occasional); recurrent metabolic encephalomyopathic crises-rhabdomyolysis-cardiac arrhythmia-intellectual disability syndrome (OMIM:616878, 1/1)
- CAV1 (caveolin 1): partial lipodystrophy, congenital cataracts, and neurodegeneration syndrome (OMIM:606721)
- KDM1A (lysine demethylase 1A): Palatal anomalies-widely spaced teeth-facial dysmorphism-developmental delay syndrome (ORPHA:477993, occasional)
- USP8 (ubiquitin specific peptidase 8): Autosomal recessive spastic paraplegia type 59 (ORPHA:401795, frequent)
- SLC2A3 (solute carrier family 2 member 3): Huntington disease (ORPHA:399, occasional)
- MYL2 (myosin light chain 2): myopathy, myofibrillar, 12, infantile-onset, with cardiomyopathy (OMIM:619424, 12/12)
- SETX (senataxin): amyotrophic lateral sclerosis type 4 (OMIM:602433, occasional)
- NADK2 (NAD kinase 2, mitochondrial): progressive encephalopathy with leukodystrophy due to DECR deficiency (OMIM:616034, 1/1)
- TSEN2 (tRNA splicing endonuclease subunit 2): pontocerebellar hypoplasia type 2B (OMIM:612389, 2/2)
- DNM1L (dynamin 1L): encephalopathy, lethal, due to defective mitochondrial peroxisomal fission 1 (OMIM:614388, 1/1)
- ERLIN1 (ER lipid raft associated 1): Autosomal recessive spastic paraplegia type 62 (ORPHA:401785, occasional); Juvenile amyotrophic lateral sclerosis (ORPHA:300605, occasional)
- VPS37A (VPS37A subunit of ESCRT-I): Autosomal recessive spastic paraplegia type 53 (ORPHA:319199, very frequent); hereditary spastic paraplegia 53 (OMIM:614898, 6/9)
- UFC1 (ubiquitin-fold modifier conjugating enzyme 1): neurodevelopmental disorder with spasticity and poor growth (OMIM:618076, 1/8)
- AMPD2 (adenosine monophosphate deaminase 2): pontocerebellar hypoplasia type 9 (OMIM:615809, 6/8); hereditary spastic paraplegia 63 (OMIM:615686, 1/2)
- SLC16A2 (solute carrier family 16 member 2): Allan-Herndon-Dudley syndrome (OMIM:300523)
- RNU4-2 (RNA, U4 small nuclear 2): neurodevelopmental disorder with hypotonia, brain anomalies, distinctive facies, and absent language (OMIM:620851, 3/49)
- PTS (6-pyruvoyltetrahydropterin synthase): 6-pyruvoyl-tetrahydropterin synthase deficiency (ORPHA:13, occasional)
- RNASEH1 (ribonuclease H1): progressive external ophthalmoplegia with mitochondrial DNA deletions, autosomal recessive 2 (OMIM:616479, 1/4)
- POMK (protein O-mannose kinase): Congenital muscular dystrophy with cerebellar involvement (ORPHA:370959, occasional)
- ITPR1 (inositol 1,4,5-trisphosphate receptor type 1): spinocerebellar ataxia type 29 (OMIM:117360, 4/6)
- FKRP (fukutin related protein): Congenital muscular dystrophy with cerebellar involvement (ORPHA:370959, occasional)
- SORD (sorbitol dehydrogenase): Juvenile amyotrophic lateral sclerosis (ORPHA:300605, occasional)
- BRAT1 (BRCA1 associated ATM activator 1): neonatal-onset encephalopathy with rigidity and seizures (OMIM:614498)
- MED17 (mediator complex subunit 17): infantile cerebral and cerebellar atrophy with postnatal progressive microcephaly (OMIM:613668, 5/5)
- TRMT2B (tRNA methyltransferase 2B): Juvenile amyotrophic lateral sclerosis (ORPHA:300605, occasional)
- SPTBN1 (spectrin beta, non-erythrocytic 1): developmental delay, impaired speech, and behavioral abnormalities (OMIM:619475, 1/29)
- POMT2 (protein O-mannosyltransferase 2): Congenital muscular dystrophy with cerebellar involvement (ORPHA:370959, occasional)
- WDR83OS (WD repeat domain 83 opposite strand): neurodevelopmental disorder with variable familial hypercholanemia (OMIM:621016, 1/1)
- ATP13A2 (ATPase cation transporting 13A2): Juvenile amyotrophic lateral sclerosis (ORPHA:300605, occasional)
- PIGP (phosphatidylinositol glycan anchor biosynthesis class P): developmental and epileptic encephalopathy, 55 (OMIM:617599)
- POMGNT1 (protein O-linked mannose N-acetylglucosaminyltransferase 1 (beta 1,2-)): Congenital muscular dystrophy with cerebellar involvement (ORPHA:370959, occasional)
- SLC25A15 (solute carrier family 25 member 15): Hyperornithinemia-hyperammonemia-homocitrullinuria syndrome (ORPHA:415, frequent); ornithine translocase deficiency (OMIM:238970)
- SLC1A4 (solute carrier family 1 member 4): Spastic tetraplegia-thin corpus callosum-progressive postnatal microcephaly syndrome (ORPHA:447997, occasional)
- RAB3GAP2 (RAB3 GTPase activating non-catalytic protein subunit 2): Martsolf syndrome 1 (OMIM:212720, 1/1)
- GOLGA2 (golgin A2): developmental delay with hypotonia, myopathy, and brain abnormalities (OMIM:620240, 1/1)
- CCT5 (chaperonin containing TCP1 subunit 5): Mutilating hereditary sensory neuropathy with spastic paraplegia (ORPHA:139578, frequent); hereditary sensory and autonomic neuropathy with spastic paraplegia (OMIM:256840, 4/4)
- SLC33A1 (solute carrier family 33 member 1): Autosomal dominant spastic paraplegia type 42 (ORPHA:171863, frequent)
- KPNA3 (karyopherin subunit alpha 3): Autosomal dominant spastic paraplegia type 37 (ORPHA:171612, occasional)
- GNE (glucosamine (UDP-N-acetyl)-2-epimerase/N-acetylmannosamine kinase): Juvenile amyotrophic lateral sclerosis (ORPHA:300605, occasional)
- GMPPB (GDP-mannose pyrophosphorylase B): Congenital muscular dystrophy with cerebellar involvement (ORPHA:370959, occasional)
- PRUNE1 (prune exopolyphosphatase 1): neurodevelopmental disorder with microcephaly, hypotonia, and variable brain anomalies (OMIM:617481); PRUNE1-related neurological syndrome (ORPHA:544469, frequent)
- WASHC5 (WASH complex subunit 5): Autosomal dominant spastic paraplegia type 8 (ORPHA:100989, occasional)
- ELFN1 (extracellular leucine rich repeat and fibronectin type III domain containing 1): Dursun-Ozgul neurodevelopmental syndrome (OMIM:621344, 2/3)
- NIPA1 (NIPA magnesium transporter 1): hereditary spastic paraplegia 6 (OMIM:600363)
- MICU1 (mitochondrial calcium uptake 1): proximal myopathy with extrapyramidal signs (OMIM:615673, 1/1)
- PC (pyruvate carboxylase): pyruvate carboxylase deficiency disease (OMIM:266150, 4/17)
- ZFYVE26 (zinc finger FYVE-type containing 26): hereditary spastic paraplegia 15 (OMIM:270700)
- CRELD1 (CRELD disulfide isomerase 1): Jeffries-Lakhani neurodevelopmental syndrome (OMIM:620771, 1/18)
- HTT (huntingtin): Huntington disease (ORPHA:399, occasional)
- SLC25A21 (solute carrier family 25 member 21): mitochondrial DNA depletion syndrome 18 (OMIM:618811, 1/1)
- NSD1 (nuclear receptor binding SET domain protein 1): Sotos syndrome (OMIM:117550, 1/1)
- PRPS1 (phosphoribosyl pyrophosphate synthetase 1): X-linked intellectual disability-limb spasticity-retinal dystrophy-arginine vasopressin deficiency (ORPHA:423479, occasional)
- OSTM1 (osteoclastogenesis associated transmembrane protein 1): autosomal recessive osteopetrosis 5 (OMIM:259720, 1/3)
- PGBD5 (piggyBac transposable element derived 5): neurodevelopmental disorder with seizures, hypotonia, and variable spasticity (OMIM:621482, 1/1)
- SLC44A1 (solute carrier family 44 member 1): neurodegeneration, childhood-onset, with ataxia, tremor, optic atrophy, and cognitive decline (OMIM:618868, 2/5)
- EXTL3 (exostosin like glycosyltransferase 3): immunoskeletal dysplasia with neurodevelopmental abnormalities (OMIM:617425, 1/3)
- UBQLN2 (ubiquilin 2): Juvenile amyotrophic lateral sclerosis (ORPHA:300605, occasional)
- TARDBP (TAR DNA binding protein): Juvenile amyotrophic lateral sclerosis (ORPHA:300605, occasional)
- KLC4 (kinesin light chain 4): early-childhood-onset neurodegeneration with retinitis pigmentosa, sensorineural hearing loss, and demyelinating peripheral neuropathy (OMIM:621129, 2/2)
- UBAP1 (ubiquitin associated protein 1): Autosomal dominant spastic paraplegia type 12 (ORPHA:100993, frequent)
- NDP (norrin cystine knot growth factor NDP): Norrie disease (ORPHA:649, occasional)
- NOTCH3 (notch receptor 3): autosomal recessive cerebral arteriopathy with subcortical infarcts and leukoencephalopathy 1 (OMIM:621295, 1/2)
- INPP4A (inositol polyphosphate-4-phosphatase type I A): neurodevelopmental disorder with growth impairment, quadriparesis, and poor or absent speech (OMIM:621354, 3/12)
- RTN2 (reticulon 2): Autosomal dominant spastic paraplegia type 12 (ORPHA:100993, frequent)
- SEL1L (SEL1L adaptor subunit of SYVN1 ubiquitin ligase): progressive ataxia absent speech neurodevelopmental disorder with poor growth and dysmorphic facies (OMIM:621067, 2/2)
- KIF1C (kinesin family member 1C): Autosomal spastic paraplegia type 58 (ORPHA:397946, frequent)
- HIKESHI (heat shock protein nuclear import factor hikeshi): leukodystrophy, hypomyelinating, 13 (OMIM:616881)
- OCRL (OCRL inositol polyphosphate-5-phosphatase): Oculocerebrorenal syndrome of Lowe (ORPHA:534, frequent)
- SLC6A9 (solute carrier family 6 member 9): atypical glycine encephalopathy (OMIM:617301)
- SPTLC1 (serine palmitoyltransferase long chain base subunit 1): Juvenile amyotrophic lateral sclerosis (ORPHA:300605, occasional)
- SYNE1 (spectrin repeat containing nuclear envelope protein 1): Juvenile amyotrophic lateral sclerosis (ORPHA:300605, occasional)
- TIMM50 (translocase of inner mitochondrial membrane 50): 3-methylglutaconic aciduria type 9 (OMIM:617698, 1/4); 3-methylglutaconic aciduria type 9 (ORPHA:505216, very frequent)
- RUSC2 (RUN and SH3 domain containing 2): intellectual developmental disorder, autosomal recessive 61 (OMIM:617773, 1/3)
- SPG11 (SPG11 vesicle trafficking associated, spatacsin): Juvenile amyotrophic lateral sclerosis (ORPHA:300605, occasional)
- TRAK1 (trafficking kinesin protein 1): developmental and epileptic encephalopathy, 68 (OMIM:618201)
- SEPSECS (Sep (O-phosphoserine) tRNA:Sec (selenocysteine) tRNA synthase): pontocerebellar hypoplasia type 2D (OMIM:613811)
- KCNQ3 (potassium voltage-gated channel subfamily Q member 3): Self-limited neonatal epilepsy (ORPHA:1949, frequent)
- ABCB7 (ATP binding cassette subfamily B member 7): X-linked sideroblastic anemia with ataxia (OMIM:301310, 2/2)
- CAMLG (calcium modulating ligand): congenital disorder of glycosylation, type IIz (OMIM:620201, 1/1)

Genes in whose patients this phenotype was looked for and not seen (1):
- UGGT1 (UDP-glucose glycoprotein glucosyltransferase 1): Congenital disorder of glycosylation, type IICC (OMIM:621381, 0/5)

Further genes annotated to more specific terms (54):
AARS1, ABCD1, ADGRG1, AHDC1, ALDH3A2, ANO10, ATL1, ATP6AP2, CAPN1, CARS1, CCDC88C, CD40LG, COQ4, CYP27A1, CYP7B1, ERLIN2, FA2H, FGF13, GALC, GBA2, GCSH, GFM2, KIF1A, KIF5A, KLC2,
MARS1, MTRFR, NDUFS8, NT5C2, PEX1, PI4KA, PIGT, PLA2G6, POU3F4, PSAP, RAB18, REEP1, SAMD9L, SELENOI, SLC39A14, SLC52A3, SMG9, SOD1, SPART, SPAST, SPTBN2, STUB1, SV2A, TCEAL1, TIMM8A,
TUBA4A, UCHL1, VAC14, VCP
